Pravadoline
Homo sapiens, DSigDB

Evidence: PubChem bioassay activity

Targets (3):
- TDP1 (tyrosyl-DNA phosphodiesterase 1): Potency 23.715 uM
- PPARG (peroxisome proliferator activated receptor gamma)
- AR (androgen receptor): Ratio Potency (uM) 23.9145 uM
